# omega-hydroxyceramide biosynthetic process

Organism: Sus scrofa
Source: Gene Ontology annotations
Aspect: biological process
Evidence codes: IBA biological aspect of ancestor; IEA electronic annotation

The chemical reactions and pathways resulting in the formation of omega-hydroxyceramide/acylceramide.

Genes annotated directly (1):
- PNPLA1 (patatin like phospholipase domain containing 1): involved in, IBA; IEA

Identifier: GO:0106342
Parent terms: is a ceramide biosynthetic process
